# VEPH1

Organism: Homo sapiens
Source: miEAA, NPInter mature

microRNAs (5):
hsa-miR-103a-2-5p hsa-miR-196b-3p hsa-miR-216a-3p hsa-miR-4458 hsa-miR-4500
